Organism: Caenorhabditis elegans
Source: WormBase anatomy annotations

Genes expressed here (25):
- ace-2 (Carboxylic ester hydrolase): WBPaper00049020
- acr-2 (Acetylcholine receptor subunit beta-type acr-2): WBPaper00060815 | enriched, WBPaper00061340; WBPaper00061651
- ceh-17 (Homeobox protein ceh-17): WBPaper00004283
- ceh-18 (Homeobox protein ceh-18;POU domain protein): WBPaper00060123 | enriched, WBPaper00066550
- ceh-44 (Homeobox protein cut-like ceh-44): WBPaper00060123 | enriched, WBPaper00061340
- ceh-48 (One cut domain family member): WBPaper00060123 | enriched, WBPaper00061340
- cfi-1 (AT-rich interactive domain-containing protein cfi-1): WBPaper00051453
- cho-1 (High-affinity choline transporter 1): WBPaper00049020 | enriched, WBPaper00061651
- coq-8 (Atypical kinase coq-8, mitochondrial): WBPaper00027036
- cwn-1 (Protein Wnt-1): WBPaper00045644 | enriched, WBPaper00061340; WBPaper00066550
- efn-2 (Ephrin RBD domain-containing protein): WBPaper00044067
- exc-7 (RRM domain-containing protein): WBPaper00058767 | enriched, WBPaper00061340; WBPaper00061651
- lin-41 (Protein lin-41): WBPaper00061922
- mab-5 (Homeobox protein mab-5): WBPaper00060123; WBPaper00062521 | enriched, WBPaper00061340; WBPaper00066550
- mig-1 (Frizzled-4): WBPaper00044349 | enriched, WBPaper00061340; WBPaper00061651
- nmgp-1 (Neuronal Membrane GlycoProtein): WBPaper00062210
- rap-2 (small monomeric GTPase): WBPaper00054962
- ser-2 (G-protein coupled receptors family 1 profile domain-containing protein;Tyramine receptor Ser-2): WBPaper00051453
- sprr-2 (Sex peptide receptor-related protein 2): uncertain, WBPaper00056242
- sra-36 (G_PROTEIN_RECEP_F1_2 domain-containing protein): WBPaper00051453; WBPaper00053510
- unc-17 (Vesicular acetylcholine transporter unc-17): WBPaper00049020 | enriched, WBPaper00061340; WBPaper00061651
- unc-4 (Homeobox protein unc-4): WBPaper00060123 | enriched, WBPaper00061340; WBPaper00061651; WBPaper00066550
- unc-53 (Adapter protein unc-53;Calponin-homology (CH) domain-containing protein): WBPaper00005353 | enriched, WBPaper00061651
- unc-62 (Homeobox protein unc-62): WBPaper00060123 | enriched, WBPaper00061340; WBPaper00061651
- unc-8 (Degenerin unc-8): WBPaper00060815 | enriched, WBPaper00061340; WBPaper00061651

Genes expressed here: WBPaper00060123 (14):
- ceh-41 (Homeobox domain-containing protein)
- ceh-89 (Homeodomain-only protein)
- ceh-100 (Homeobox domain-containing protein)
- ceh-58 (Homeobox domain-containing protein)
- ceh-21 (Homeobox protein ceh-21)
- ceh-74 (Homeobox domain-containing protein)
- ceh-38 (Homeobox protein ceh-38;One cut domain family member)
- ceh-20 (Homeobox protein ceh-20)
- ceh-82 (Homeobox domain-containing protein)
- nsy-7 (Transcription factor nsy-7)
- ceh-30 (Homeobox protein ceh-30)
- zfh-2 (Zinc Finger and Homeobox;Zinc finger homeobox protein 4;Zinc finger protein)
- ceh-88 (Homeobox domain-containing protein)
- ceh-39 (Homeobox protein ceh-39)

Genes expressed here: enriched, WBPaper00061340 (353):
aak-1, abhd-14, abts-3, abu-4, acr-12, acr-14, acr-9, acy-1, adr-1, aex-3, agr-1, AH9.6, apd-3, apm-3, aqp-8, arrd-17, arrd-18, arrd-26, arrd-28, arrd-6, asp-4, asp-9, atat-2, atf-2, atgp-1,
B0491.6, B0563.18, bar-1, bkip-1, C03A3.1, C03H5.6, C05E11.3, C09F5.3, C11H1.7, C14A11.6, C14B4.2, C16E9.2, C17D12.5, C17E4.10, C17H12.10, C24H12.1, C26D10.6, C27D6.3, C29H12.6, C31H5.5, C39D10.11, C50E3.6, C54E10.6, C54G4.5, C56G2.4,
calf-1, calm-1, cccp-1, ccdc-149, cdh-4, ces-1, cest-19, cest-26, cest-3, cgef-1, cha-1, cnd-1, cnnm-3, col-90, cpg-8, ctsa-1.1, cwn-2, cysl-1, del-1, dgn-1, dma-1, dmsr-4, dmsr-5, eak-3, eak-6,
EGAP4.1, egl-21, elt-1, F02A9.7, F07A5.4, F08D12.12, F08G12.5, F09G8.5, F10E7.9, F11C1.10, F11C1.4, F11C1.7, F11F1.1, F11F1.8, F15D4.4, F15G9.5, F15G9.6, F16B3.3, F16B4.7, F21A9.2, F21D5.9, F22F1.2, F26F12.3, F28E10.1, F32D1.3,
F32D8.15, F32D8.8, F33E2.10, F36H9.7, F37D6.3, F38B2.4, F38B6.6, F38G1.3, F39B2.3, F41C3.7, F42A9.9, F43G6.4, F46C5.2, F46H5.3, F52B10.3, F53B1.3, F55C10.5, F56F10.2, F59B2.9, F59F5.5, far-1, far-2, fbxa-152, fbxa-167, fbxb-105,
fbxb-42, fbxb-43, fbxc-48, feh-1, flp-11, frm-10, frm-3, frm-8, frpr-16, gab-1, gar-3, gbb-1, glb-15, glr-5, gly-2, gpn-1, gtnt-3, gtnt-48, gtnt-49, H37A05.4, H43I07.4, hil-7, hint-3, his-37, his-41,
hlh-17, hlh-32, hot-1, hot-8, hpo-36, hum-5, ida-1, iglr-1, iglr-3, ilys-4, ipla-7, jac-1, jip-1, jkk-1, K01A11.1, K05G3.1, K07F5.12, K08C7.1, K08E7.6, K10B4.1, K10G9.2, kca-1, kpc-1, lbp-1, lbp-3,
lec-3, lgc-30, lgc-33, lgc-37, lgc-46, lgc-47, lim-9, lin-14, lon-2, lron-10, lron-11, lron-5, lron-9, lurp-1, M03E7.1, M03F4.6, M176.5, M195.2, M60.7, mab-9, magu-3, max-1, mcu-1, mec-7, mec-9,
mig-13, mihp-1, mnr-1, mps-2, msh-5, ncs-3, ndx-1, ngn-1, nhx-5, nlf-1, nlp-57, nmtn-1, npr-2, nrsn-1, nssp-57, nssp-70, nssp-84, oig-1, ora-1, oxy-5, pacs-1, parg-2, pde-4, pes-7, pghm-1,
phac-1, pitr-4, plst-1, plx-2, pmp-3, ppk-2, prkl-1, ptp-3, ptrg-1, puf-7, pxn-1, R02F2.1, R04B3.2, R10E12.2, R12B2.8, R74.8, rab-37, rab-6.1, rbm-25, ric-19, ric-3, rimb-1, rpm-1, rpy-1, sad-1,
sbt-1, sdn-1, sdz-10, seb-3, slc-36.2, sng-1, snn-1, snt-4, sod-4, sod-5, spe-47, sphr-1, spig-12, sqt-2, srlf-10, srlf-9, srm-6, srxa-1, ssq-1, stg-2, sto-2, strl-1, sulp-8, syd-1, T01C1.4,
T04B8.1, T04F8.9, T05F1.11, T07D10.1, T14B4.8, T19C4.5, T25F10.3, T27E4.1, T28D9.1, tag-196, tbc-16, tbc-7, tig-2, tmem-132, tppp-1, ttyh-1, twk-39, uev-1, ugt-50, unc-10, unc-104, unc-14, unc-2, unc-24, unc-25,
unc-3, unc-37, unc-38, unc-40, unc-46, unc-58, unc-6, unc-71, unc-75, unc-79, vab-23, vab-7, vps-15, W01C8.5, W05H12.2, W08A12.3, W09G12.9, wrk-1, Y106G6G.4, Y116A8C.38, Y116A8C.469, Y116F11A.6, Y17D7C.6, Y25C1A.2, Y34D9A.8,
Y38H6A.5, Y39B6A.7, Y43B11AL.1, Y45F3A.1, Y47D9A.5, Y49E10.16, Y51H4A.1, Y53F4B.12, Y54E10BL.3, Y55B1AR.2, Y57G11C.22, Y64G10A.7, Y66C5A.1, Y67A10A.3, Y73F8A.5, Y92H12BM.1, ZC443.3, ZC449.4, ZC487.1, ZC581.10, ZC581.3, ZC8.6, ZK1010.10, ZK287.1, ZK673.11,
ZK792.7, ZK813.4, ztf-26

Genes expressed here: enriched, WBPaper00061340; WBPaper00061651 (95):
- acc-4 (Acetylcholine-gated ion channel acc-4;Ligand-Gated ion Channel)
- ben-1 (Tubulin beta chain)
- C08G9.1 (Activin_recp domain-containing protein)
- C13A2.12 (Trichohyalin)
- C50D2.6 (CPG4 domain-containing protein)
- cdka-1 (Cyclin-dependent kinase 5 activator 1)
- cla-1 (Protein clarinet)
- cle-1 (Collagen alpha-1(XVIII) chain;Endostatin domain-containing protein;Fibronectin type-III domain-containing protein)
- clip-1 (CAP-Gly domain-containing linker protein 1 homolog)
- cpx-1 (Putative complexin-1)
- cutl-19 (Cuticlin-like protein 19)
- F02A9.1 (uncharacterized protein)
- F08F3.1 (uncharacterized protein)
- F08G5.3 (BMERB domain-containing protein;Mnd1 domain-containing protein)
- F29B9.12 (uncharacterized protein)
- F32B4.5 (KCTD8/12/16 H1 domain-containing protein)
- F43C9.2 (Calmodulin;EF-hand domain-containing protein)
- F45E1.1 (KfrA_N domain-containing protein)
- F47D12.3 (BTB/POZ domain-containing protein)
- F54E4.4 (ShKT domain-containing protein)
- F57B7.2 (SCP domain-containing protein)
- frm-1 (Moesin/ezrin/radixin homolog 1)
- gbb-2 (Gamma-aminobutyric acid type B receptor subunit 2)
- gcy-28 (Receptor-type guanylate cyclase gcy-28)
- gdi-1 (Rab GDP dissociation inhibitor)
- glb-22 (GLOBIN domain-containing protein;Globin domain-containing protein)
- goa-1 (Guanine nucleotide-binding protein G(o) subunit alpha)
- gopc-1 (Golgi-associated PDZ and coiled-coil motif-containing protein)
- gpr-158 (G-protein coupled receptors family 3 profile domain-containing protein)
- H11E01.3 (Serine-rich adhesin for platelets;Serine/arginine repetitive matrix protein 2)
- H14E04.2 (Winged helix-turn-helix domain-containing protein)
- hecw-1 (E3 ubiquitin-protein ligase hecw-1)
- hot-2 (Homolog of Odr-2 (Two))
- jnk-1 (Stress-activated protein kinase jnk-1)
- K07C11.7 (Calcineurin-like phosphoesterase domain-containing protein;UPF0046 protein K07C11.7)
- K09E4.4 (Alpha-N-acetylglucosaminidase)
- lfi-1 (Rootletin-like coiled-coil domain-containing protein)
- lgc-31 (Neur_chan_memb domain-containing protein;Neurotransmitter-gated ion-channel transmembrane domain-containing protein)
- lin-39 (Homeobox protein lin-39)
- lntl-1 (LIN-24 (Twenty-four) Like)
- lron-14 (eLRR (extracellular Leucine-Rich Repeat) ONly)
- madd-4 (Protein madd-4)
- mbl-1 (Muscleblind-like protein)
- mfsd-6 (Major facilitator superfamily associated domain-containing protein)
- mpz-1 (PDZ domain-containing protein)
- nanp-1 (Phosphoglycolate phosphatase)
- ncs-2 (Neuronal calcium sensor 2)
- nlp-21 (Neuropeptide-Like Protein)
- nlp-9 (Neuropeptide-Like Protein)
- nrx-1 (Neurexin-3-beta)
- nssp-20 (Activin_recp domain-containing protein)
- nssp-60 (UPF0506 domain-containing protein)
- oig-5 (Ig-like domain-containing protein)
- pfk-1.1 (ATP-dependent 6-phosphofructokinase 1)
- rab-3 (Ras-related protein Rab-3)
- rhgf-1 (Guanine nucleotide exchange factor)
- ric-4 (Synaptosomal-associated protein)
- sax-7 (Fibronectin type-III domain-containing protein;Neuroglian)
- snt-1 (C2 domain-containing protein;Synaptotagmin-1)
- sto-6 (Band 7 domain-containing protein)
- T10B5.4 (N-acetyltransferase domain-containing protein;aralkylamine N-acetyltransferase)
- tag-180 (VWFA domain-containing protein)
- tag-68 (Mothers against decapentaplegic homolog)
- tpan-1 (Antitoxin)
- tsp-7 (Tetraspanin)
- ttbk-7 (Protein kinase domain-containing protein)
- ttr-52 (Transthyretin-like protein 52)
- twk-13 (Potassium channel domain-containing protein)
- twk-17 (Potassium channel domain-containing protein)
- twk-30 (Fibronectin type-III domain-containing protein)
- twk-46 (Two pore potassium channel protein sup-9)
- twk-48 (Potassium channel domain-containing protein)
- twk-7 (TWiK family of potassium channels protein 7)
- unc-1 (Band 7 domain-containing protein;Protein unc-1)
- unc-115 (Actin-binding lim zn-finger protein limatin involved in axon guidance)
- unc-13 (Phorbol ester/diacylglycerol-binding protein unc-13;Protein kinase C)
- unc-18 (Acetylcholine regulator unc-18)
- unc-41 (Putative stoned B-like protein)
- unc-76 (MitMem_reg domain-containing protein;UNC-76)
- unc-77 (Sodium leak channel NALCN)
- unc-80 (Protein unc-80)
- unc-9 (Innexin;Innexin unc-9)
- W05H12.1 (Activin_recp domain-containing protein)
- Y119C1B.3 (Transmembrane protein 26)
- Y47A7.2 (Venom polypeptide)
- Y53F4B.51 (uncharacterized protein)
- Y54E2A.10 (uncharacterized protein)
- Y54G2A.26 (Ashwin;Histone acetyltransferase)
- Y55B1BR.6 (Ovule protein)
- Y72A10A.1 (F-box domain-containing protein;F-box/FBD/LRR-repeat protein;FBD domain-containing protein)
- Y97E10C.1 (uncharacterized protein)
- ZC155.2 (Histone H2A/H2B/H3 domain-containing protein)
- ZK1067.4 (Transmembrane protein 151 homolog)
- ZK757.2 (uncharacterized protein)
- zyx-1 (Zyxin)

Genes expressed here: enriched, WBPaper00061340; WBPaper00066550 (24):
- T23F2.3 (UPF0057 membrane protein T23F2.3)
- K09F6.13 (Nuclear receptor domain-containing protein)
- cah-6 (Carbonic anhydrase)
- mcp-1 (GDP-D-glucose phosphorylase 1)
- msa-1 (uncharacterized protein)
- C44H4.6 (Protein kinase domain-containing protein)
- cutl-15 (ZP domain-containing protein)
- C13F10.1 (50S ribosomal protein L6)
- pfn-1 (Profilin-1)
- nlp-15 (Neuropeptide-Like Protein)
- ccb-2 (SH3 domain-containing protein)
- T10B10.4 (Glycine N-acyltransferase-like protein)
- zag-1 (Zinc finger E-box-binding homeobox protein zag-1)
- unc-69 (Short coiled-coil protein;Short coiled-coil protein homolog)
- F32B5.7 (Glycine-rich domain-containing protein 1;VWFD domain-containing protein)
- twk-29 (Potassium channel domain-containing protein)
- ZK721.3 (G_PROTEIN_RECEP_F1_2 domain-containing protein)
- pgal-1 (putative peptidyl-alpha-hydroxyglycine alpha-amidating lyase pgal-1)
- flp-18 (SVPGVLRF-amide 3)
- frpr-13 (G-protein coupled receptors family 1 profile domain-containing protein)
- nssp-12 (Neuropeptide-Like Protein)
- F15G9.1 (Suppressor protein SRP40)
- svop-1 (Putative transporter svop-1)
- unc-5 (Netrin receptor unc-5)

Genes expressed here: enriched, WBPaper00061340; WBPaper00061651; WBPaper00066550 (11):
C24A3.2, gpc-2, K09F6.9, C06E7.2, twk-49, K09F6.10, tent-5, W02C12.2, tba-1, twk-43, nssp-78

Genes expressed here: enriched, WBPaper00061651 (85):
aldo-1, anc-1, aqp-2, blos-2, C02B10.3, C30E1.9, C53C7.5, casy-1, cka-2, clp-1, cmd-1, cnb-1, dhs-17, drap-1, eat-6, enol-1, F13E9.11, F19C6.2, F35A5.8, F52A8.3, F55C12.4, fat-1, ftt-2, gar-2, gpb-1,
gpd-2, gsa-1, H06I04.6, hex-1, his-24, hmg-1.1, hsp-70, ilcr-1, kin-2, kvs-1, lep-5, lron-3, mbk-2, mca-3, MTCE.7, mvk-1, ND4, ND6, nlp-13, nlp-53, nlr-1, oaz-1, pck-1, pqn-52, R107.5,
R10E11.5, ret-1, rho-1, rig-3, rplp-0, rrn-3.1, rrn-3.56, saeg-1, smp-1, snb-1, soem-1, spc-1, syg-2, T01G1.2, T04C9.1, T19C3.3, T28D6.5, tax-6, tba-2, tbb-2, twf-2, twk-35, twk-40, txt-13, unc-129,
unc-44, unc-64, unc-68, unc-70, vdac-1, VM106R.1, Y43F8B.2, zig-8, ZK1320.13, ZK622.5

Genes expressed here: enriched, WBPaper00061651; WBPaper00066550 (12):
- chdp-1 (Calponin homology domain-containing protein)
- F07H5.5 (pseudo)
- F38B6.17 (ncRNA)
- F38B6.2 (uncharacterized protein)
- F47F2.1 (cAMP-dependent protein kinase, catalytic subunit-like)
- his-72 (Histone H3.3 type 2)
- lin-15A (Protein lin-15A)
- lin-15B (Protein lin-15B)
- mec-12 (Detyrosinated tubulin alpha-3 chain)
- sup-1 (Protein SUP-1)
- T13H5.1 (Receptor-type tyrosine-protein phosphatase kappa;Receptor-type tyrosine-protein phosphatase mu;protein-tyrosine-phosphatase)
- unc-54 (Myosin-4)

Genes expressed here: enriched, WBPaper00066550 (80):
acr-20, ags-3, apr-1, atgp-2, B0563.6, bath-15, C09G5.13, C15F1.2, C18B2.4, C47E12.12, cal-2, cal-8, cct-4, cyk-7, cyts-1, D2007.2, dmsr-1, dop-1, dop-5, eat-16, emre-1, F26E4.3, F37C4.5, F40F8.1, F46H5.2,
F53F8.6, F58A3.4, fnci-1, frpr-12, gbf-1, glrx-10, gnrr-2, gst-40, gta-1, hil-2, hsp-16.2, hsp-16.41, hsp-25, ina-1, lec-4, lgc-35, lgc-38, linc-25, mec-1, nep-21, nex-1, nlp-11, nssp-91, pezo-1, pitr-1,
plp-1, poml-2, ptp-1, R13H4.5, rabr-1, rig-4, scp-1, smu-1, sol-1, srb-17, T03D8.6, T03G6.3, tns-1, trp-1, ttll-12, unc-49, unc-82, xbp-1, Y37E11B.1, Y44A6C.1, Y53F4B.14, Y54E5A.2, Y71A12C.2, Y73B6BL.27, zip-2,
ZK1073.2, ZK154.6, ZK185.2, ZK353.10, ZK380.6

Structure: DA8
Ventral cord motor neurons, innervate dorsal muscles
Identifier: WBbt:0004858
Parent terms: is a DA neuron; is a preanal ganglion neuron
